Gene set: hsa-miR-571
Species: Homo sapiens
Database: Harmonizome dataset TargetScan Predicted Nonconserved microRNA Targets
Description: microRNA 571. microRNAs (miRNAs) are short (20-24 nt) non-coding RNAs that are involved in post-transcriptional regulation of gene expression in multicellular organisms by affecting both the stability and translation of mRNAs. miRNAs are transcribed by RNA polymerase II as part of capped and polyadenylated primary transcripts (pri-miRNAs) that can be either protein-coding or non-coding. The primary transcript is cleaved by the Drosha ribonuclease III enzyme to produce an approximately 70-nt stem-loop precursor miRNA (pre-miRNA), which is further cleaved by the cytoplasmic Dicer ribonuclease to generate the mature miRNA and antisense miRNA star (miRNA*) products. The mature miRNA is incorporated into a RNA-induced silencing complex (RISC), which recognizes target mRNAs through imperfect base pairing with the miRNA and most commonly results in translational inhibition or destabilization of the target mRNA. The RefSeq represents the predicted microRNA stem-loop. [provided by RefSeq, Sep 2009] (NCBI Entrez Gene Database, 693156)
Link: http://www.targetscan.org/cgi-bin/targetscan/vert_70/targetscan.cgi?mirg=hsa-miR-571
Set type: microRNA
Association: target gene-microRNA associations predicted using nonconserved miRNA seed sequences
Measurement: association by computational motif search

Genes (296):
ITGA6, IBSP, SS18L2, MRPS18B, ADH6, GPR3, RFPL1, NME9, MTRF1, RAC2, SSH1, RAB9A, CCDC88A, RFPL3, FADS1, NRBP2, CREG2, FCAMR, STK11IP, DMBT1, EIF4E3, RABGAP1L, KCNH6, ANKIB1, XG,
H2BC5, MOCS1, FBXW10B, HDHD2, ATP5MK, TMED2, PAX8, YLPM1, PPP3R2, CADPS2, CYB5D2, PMP2, REG1A, REG1B, NAT2, NSUN4, CAPN3, UAP1, SLC5A9, DEFB132, MICB, NAALADL1, CIMIP6, OIT3, SERINC3,
KIAA1328, PRDM4, ATP2A2, PPP1R12B, LPL, TCEA1, RGPD1, MARCHF4, RBM17, ARHGEF3, TLR4, GINS2, SAMD12, IL6R, TYR, ANAPC16, SLC1A5, ADD2, ABR, LOXL4, MYOZ1, DAGLB, DBF4B, TMCC3, ENOSF1,
SLC24A1, ACTR1A, ZSCAN30, JMJD6, GRIN3A, ARHGEF37, CHM, RNF169, ZBTB42, ELMO1, SLC28A3, KCNN3, SLC6A7, ERLIN2, TRAF1, ZNF697, USP51, SLC6A4, SIRPB2, LOC100287036, XDH, VIT, FUT1, OAS2, NDUFS1,
PARP1, FLVCR2, HHAT, SLC35F1, ZBTB7A, LY9, SF3A3, DCTN2, AEBP1, ZNF471, ALDH3B2, PMAIP1, GNAT1, FAM162A, GALNT9, PRKAG1, DNALI1, STRN, SHISA9, LINC02693, NDUFB5, KDM5B, AUP1, EPHA10, CAND2,
KRT72, TUBB6, ATP2B2, ALOX15B, GRIPAP1, TSPAN2, MAPK12, POU2F3, SLC17A5, TBC1D23, BCAM, ADRA1A, CHP2, ADM5, BCO2, CLYBL, NIP7, LPGAT1, SLC39A11, ZNF781, GNPNAT1, RHO, CIT, LOC100506688, CD300LB,
UTP15, ARHGAP5, PAK1, CLIC2, MSL3, PLA2G5, CEMP1, LINC02915, MID1, SFTPB, CSRNP3, TRAPPC4, MDM2, SLC18A2, FBXW8, TMEM181, MAOB, ERBB4, FGF4, SCRT2, SUMF1, SCAI, ALPK1, LURAP1L, ESYT3,
MYT1, ADCY2, IGSF6, ACSL1, SLC36A1, LMX1A, CD47, DNMBP, ENO4, CYTH4, THRA, AEN, ACTL6A, MCC, TMPRSS3, IGF1, MCPH1, NXF3, PEG3, CCDC169, IL10RA, LRRC32, SENP6, ANKZF1, RORB,
TLE4, ABRACL, MPC1, RHOBTB2, NYAP2, MYADML2, ZNFX1, ASAP3, LPP, ARHGEF39, ADIG, LINC02897, KIAA1143, PRXL2B, PLXND1, C6, CEP250, GANAB, AGER, GPR107, TIMM8B, NRP2, RILPL1, AFAP1L2, PGM3,
KNDC1, ULK3, CD46, GPATCH2L, CLSTN2, ADAMTS3, ADAMTS9, SRRM3, FCGR3B, CUL4B, PPM1L, ILF2, TOMM34, DGKH, NAA35, L2HGDH, LEPROTL1, ACRV1, ST6GALNAC4, MRPL35, NUFIP1, HTR3A, METAP2, C11orf58, GPRASP1,
TMPRSS11D, ZNF195, IGHMBP2, HEMK2, GRIA4, FOXO1, FHL1, GOLGA3, ILF3, RTL9, PLA2G12A, SYT14, ZNF384, CYP11B2, RASGRP4, ATAD2, SIX1, NAPG, ZNF444, SYNDIG1L, CRISPLD1, NECAB1, KCNJ10, ZNF831, ERP27,
LIMK2, IHH, STYX, CD209, RNF11, GFRA1, EPB41L4B, KYAT3, ATXN7L1, HHLA2, FCGR3A, PITX3, PCSK1, SCYL2, PARS2, OPALIN, JCHAIN, TBL1X, ENTREP2, CDC50A, PCARE
